# insulin-like growth factor binding

Organism: Xenopus tropicalis
Source: Gene Ontology annotations
Aspect: molecular function
Evidence codes: IBA biological aspect of ancestor; IEA electronic annotation

Binding to an insulin-like growth factor, any member of a group of polypeptides that are structurally homologous to insulin and share many of its biological activities, but are immunologically distinct from it.

Genes annotated directly (1):
- igf2r (insulin like growth factor 2 receptor): enables, IBA

Genes annotated directly: enables, IEA (7):
- igfbp4 (insulin like growth factor binding protein 4)
- igfbp5 (insulin like growth factor binding protein 5)
- igfbp1 (insulin like growth factor binding protein 1)
- igfbp2 (insulin like growth factor binding protein 2)
- igfbpl1 (insulin like growth factor binding protein-like 1)
- LOC101731600 (cysteine-rich motor neuron 1 protein)
- kazald1 (Kazal type serine peptidase inhibitor domain 1)

Identifier: GO:0005520
Synonyms: IGF binding
Parent terms: is a growth factor binding
Child terms with annotated genes: insulin-like growth factor I binding (4); insulin-like growth factor II binding (4)
